photosensitive epilepsy
Drosophila melanogaster, Alliance of Genome Resources disease annotations

An epilepsy characterized by seizures triggered by visual stimuli that form patterns in space or time, such as flashing lights.

Identifier: DOID:0060281
Synonyms: photogenic epilepsy; photoparoxysmal response; photosensitive epilepsies; PSE
Parent terms: is a reflex epilepsy; is a photosensitivity disease

Associated genes (1):
- Cpes (Ceramide phosphoethanolamine synthase): implicated, CEA (Cpes<KO>) PMID:30185559
